anger
Homo sapiens, Harmonizome dataset GeneRIF Biological Term Annotations

Set type: biological term
Association: gene-biological term associations from literature-supported statements describing functions of genes
Measurement: association by literature curation

Genes (17):
- AVPR1A (arginine vasopressin receptor 1A)
- COMT (catechol-O-methyltransferase)
- CREB1 (cAMP responsive element binding protein 1)
- CRP (C-reactive protein)
- HTR1A (5-hydroxytryptamine receptor 1A)
- HTR1B (5-hydroxytryptamine receptor 1B)
- HTR2C (5-hydroxytryptamine receptor 2C)
- IL1B (interleukin 1 beta)
- IL6 (interleukin 6)
- ITGB2 (integrin subunit beta 2)
- MAOA (monoamine oxidase A)
- OXTR (oxytocin receptor)
- PPP1R1B (protein phosphatase 1 regulatory inhibitor subunit 1B)
- SLC6A4 (solute carrier family 6 member 4)
- TNF (tumor necrosis factor)
- TPH1 (tryptophan hydroxylase 1)
- TPH2 (tryptophan hydroxylase 2)
